Relations of Homo sapiens RHBDF2 in curated interaction databases, through Pathway Commons

RHBDF2 interacts with ACBD3 (BioGRID) [PMID 31177093]; ADAM17 (BioGRID) [PMID 31177093]; AHNAK (BioGRID) [PMID 31177093]; AKAP12 (BioGRID) [PMID 31177093]; ALDH3A2 (BioGRID) [PMID 31177093]; AMHR2 (BioGRID) [PMID 33961781]; ANKLE2 (BioGRID) [PMID 31177093]; APBB1 (BioGRID) [PMID 31177093]; AQP3 (BioGRID) [PMID 33961781]; ASPH (BioGRID) [PMID 33961781]; AUP1 (BioGRID) [PMID 31177093]; BCAP31 (BioGRID) [PMID 31177093]; BSCL2 (BioGRID) [PMID 33961781]; BSND (BioGRID) [PMID 33961781]; BTN2A1 (BioGRID) [PMID 33961781]; C3orf52 (BioGRID) [PMID 33961781]; CACNG4 (BioGRID) [PMID 33961781]; CANT1 (BioGRID) [PMID 31177093]; CCDC107 (BioGRID) [PMID 33961781]; CCDC47 (BioGRID) [PMID 31177093]; CD2AP (BioGRID) [PMID 31177093]; CDKAL1 (BioGRID) [PMID 31177093]; CKAP4 (BioGRID) [PMID 31177093]; CLCC1 (BioGRID) [PMID 31177093]; CLEC4A (BioGRID) [PMID 33961781].
RHBDF2 interacts with COPG2 (BioGRID) [PMID 31177093]; CORO1B (BioGRID) [PMID 31177093]; CSDE1 (BioGRID) [PMID 31177093]; CTTN (BioGRID) [PMID 31177093]; CX3CL1 (BioGRID) [PMID 33961781]; DDRGK1 (BioGRID) [PMID 31177093]; DSG2 (BioGRID) [PMID 31177093]; DST (BioGRID) [PMID 31177093]; EFHD2 (BioGRID) [PMID 31177093]; EFNB1 (BioGRID) [PMID 31177093]; EFNB2 (BioGRID) [PMID 31177093]; EGFR (BioGRID) [PMID 31177093]; EHBP1 (BioGRID) [PMID 31177093]; EIF5 (BioGRID) [PMID 31177093]; EMD (BioGRID) [PMID 31177093]; ENTREP1 (IntAct/BioGRID) [PMID 26186194, 28514442, 33961781]; EPB41L2 (BioGRID) [PMID 31177093]; EPB41L3 (BioGRID) [PMID 31177093]; EPB41L5 (BioGRID) [PMID 31177093]; ERBIN (BioGRID) [PMID 31177093]; ESYT1 (BioGRID) [PMID 31177093]; EVA1C (BioGRID) [PMID 33961781]; FAM131C (BioGRID) [PMID 33961781]; FAM135A (BioGRID) [PMID 31177093]; FLRT1 (BioGRID) [PMID 33961781].
RHBDF2 interacts with FNDC3A (BioGRID) [PMID 31177093]; GNAI3 (BioGRID) [PMID 33961781]; GOLGB1 (BioGRID) [PMID 31177093]; GOPC (BioGRID) [PMID 31177093]; GPR182 (BioGRID) [PMID 33961781]; GPRC5B (BioGRID) [PMID 33961781]; GPRIN1 (BioGRID) [PMID 31177093]; HGS (BioGRID) [PMID 31177093]; HNRNPL (BioGRID) [PMID 28611215]; HSPB8 (BioGRID) [PMID 33961781]; IGDCC4 (BioGRID) [PMID 33961781]; IGF2R (BioGRID) [PMID 31177093]; IL4R (IntAct/BioGRID) [PMID 28514442, 33961781]; INSRR (BioGRID) [PMID 33961781]; IPO7 (BioGRID) [PMID 31177093]; ITGB1 (BioGRID) [PMID 31177093]; JPH1 (BioGRID) [PMID 31177093]; KCNE3 (BioGRID) [PMID 33961781]; KCNE4 (BioGRID) [PMID 33961781]; KCNS3 (IntAct/BioGRID) [PMID 28514442, 33961781]; KIR2DL1 (BioGRID) [PMID 33961781]; KIR2DL4 (BioGRID) [PMID 33961781]; KRAS (BioGRID) [PMID 34079125]; KTN1 (BioGRID) [PMID 31177093]; LARP1 (BioGRID) [PMID 31177093].
RHBDF2 interacts with LEMD3 (BioGRID) [PMID 31177093]; LLGL1 (BioGRID) [PMID 31177093]; LRRC59 (BioGRID) [PMID 31177093]; LSG1 (BioGRID) [PMID 31177093]; MACO1 (BioGRID) [PMID 31177093]; MKI67 (BioGRID) [PMID 31177093]; MTDH (BioGRID) [PMID 31177093]; NOTCH2 (BioGRID) [PMID 31177093]; NRAS (BioGRID) [PMID 30639242]; NRSN1 (BioGRID) [PMID 33961781]; NSDHL (BioGRID) [PMID 31177093]; NUP153 (BioGRID) [PMID 31177093]; NUP214 (BioGRID) [PMID 31177093]; OCLN (BioGRID) [PMID 31177093]; OPALIN (BioGRID) [PMID 33961781]; PCDHB3 (BioGRID) [PMID 33961781]; PDCD1 (IntAct/BioGRID) [PMID 28514442, 33961781]; PDLIM1 (BioGRID) [PMID 31177093]; PDLIM5 (BioGRID) [PMID 31177093]; PGRMC2 (BioGRID) [PMID 31177093]; PIGH (BioGRID) [PMID 33961781]; PLEKHA5 (BioGRID) [PMID 31177093]; POM121C (BioGRID) [PMID 31177093]; PREB (BioGRID) [PMID 31177093]; PRRC2A (BioGRID) [PMID 31177093].
RHBDF2 interacts with PTGER3 (IntAct/BioGRID) [PMID 26186194, 28514442, 33961781]; PTPN1 (BioGRID) [PMID 31177093]; RAI14 (BioGRID) [PMID 31177093]; RANBP2 (BioGRID) [PMID 31177093]; RELT (BioGRID) [PMID 33961781]; RIGI (BioGRID) [PMID 32513696]; ROR2 (BioGRID) [PMID 31177093]; RPL24 (BioGRID) [PMID 31177093]; RRBP1 (BioGRID) [PMID 31177093]; RTN4 (BioGRID) [PMID 31177093]; S100A2 (BioGRID) [PMID 33961781]; S100P (BioGRID) [PMID 33961781]; SCML2 (BioGRID) [PMID 31177093]; SLC1A5 (BioGRID) [PMID 31177093]; SLC31A1 (BioGRID) [PMID 33961781]; SLC3A2 (BioGRID) [PMID 31177093]; SLITRK3 (BioGRID) [PMID 33961781]; SLITRK5 (BioGRID) [PMID 31177093]; SLK (BioGRID) [PMID 31177093]; SNAP29 (BioGRID) [PMID 31177093]; SPRYD7 (BioGRID) [PMID 33961781]; SRPRA (BioGRID) [PMID 31177093]; STAM (BioGRID) [PMID 31177093]; STAM2 (BioGRID) [PMID 31177093]; STBD1 (BioGRID) [PMID 31177093].
RHBDF2 interacts with STT3B (BioGRID) [PMID 31177093]; STUB1 (BioGRID) [PMID 29069608]; STX5 (BioGRID) [PMID 31177093]; TEX264 (BioGRID) [PMID 31177093]; TGFBR2 (IntAct/BioGRID) [PMID 33961781, 34591642]; TICAM2 (BioGRID) [PMID 33961781]; TIPRL (BioGRID) [PMID 31177093]; TMEM200A (BioGRID) [PMID 33961781]; TMEM52B (IntAct/BioGRID) [PMID 26186194, 28514442]; TMEM9B (BioGRID) [PMID 33961781]; TMPO (BioGRID) [PMID 31177093]; TMX1 (BioGRID) [PMID 31177093]; TOP3B (BioGRID) [PMID 35748872]; TOR1AIP1 (BioGRID) [PMID 31177093]; TOX4 (BioGRID) [PMID 31177093]; TRAT1 (BioGRID) [PMID 33961781]; TREML2 (BioGRID) [PMID 33961781]; TRIM31 (BioGRID) [PMID 35217669]; TSPAN3 (BioGRID) [PMID 33961781]; TUBA4A (BioGRID) [PMID 33961781]; TXNL1 (BioGRID) [PMID 31177093]; UBE2J1 (BioGRID) [PMID 31177093]; UBE2N (BioGRID) [PMID 29069608]; UBE2V1 (BioGRID) [PMID 29069608]; UBXN4 (BioGRID) [PMID 31177093].
RHBDF2 interacts with USP15 (BioGRID) [PMID 31952546]; VAMP3 (BioGRID) [PMID 31177093]; VANGL1 (BioGRID) [PMID 31177093]; VANGL2 (BioGRID) [PMID 31177093]; VAPA (BioGRID) [PMID 31177093]; VAPB (BioGRID) [PMID 31177093]; VRK2 (BioGRID) [PMID 31177093]; VSIG4 (BioGRID) [PMID 33961781]; WWOX (BioGRID) [PMID 31177093]; XRN1 (BioGRID) [PMID 31177093]; YKT6 (BioGRID) [PMID 31177093]; YWHAH (IntAct/BioGRID) [PMID 28514442, 33961781]; ZC3HAV1 (BioGRID) [PMID 31177093]; ZDHHC5 (BioGRID) [PMID 31177093]; ZRANB1 (BioGRID) [PMID 35944360].